Organism: Homo sapiens
Source: DSigDB
Evidence: PubChem bioassay activity

Targets (1):
- HTR2C (5-hydroxytryptamine receptor 2C)

Compound: YM-348
